Set: arsenic
Species: Homo sapiens
Database: Harmonizome dataset GeneRIF Biological Term Annotations
Set type: biological term
Association: gene-biological term associations from literature-supported statements describing functions of genes
Measurement: association by literature curation

Genes (105):
- BMF (Bcl2 modifying factor)
- GSTT1 (glutathione S-transferase theta 1)
- ERCC1 (ERCC excision repair 1, endonuclease non-catalytic subunit)
- AKR1C2 (aldo-keto reductase family 1 member C2)
- CASP10 (caspase 10)
- CBS (cystathionine beta-synthase)
- SKIL (SKI like proto-oncogene)
- SLBP (stem-loop histone mRNA binding protein)
- CYP1A1 (cytochrome P450 family 1 subfamily A member 1)
- ABCB1 (ATP binding cassette subfamily B member 1)
- MIR21 (microRNA 21)
- XIAP (X-linked inhibitor of apoptosis)
- DNMT3B (DNA methyltransferase 3 beta)
- PRAM1 (PML-RARA regulated adaptor molecule 1)
- HDAC6 (histone deacetylase 6)
- DNMT1 (DNA methyltransferase 1)
- MAPK1 (mitogen-activated protein kinase 1)
- MPO (myeloperoxidase)
- MIR376A1 (microRNA 376a-1)
- AS3MT (arsenite methyltransferase)
- MTOR (mechanistic target of rapamycin kinase)
- GSTM1 (glutathione S-transferase mu 1)
- XRCC3 (X-ray repair cross complementing 3)
- BCL2L1 (BCL2 like 1)
- TP53 (tumor protein p53)
- MAP3K5 (mitogen-activated protein kinase kinase kinase 5)
- PML (PML nuclear body scaffold)
- CAT (catalase)
- BIRC3 (baculoviral IAP repeat containing 3)
- NFE2L2 (NFE2 like bZIP transcription factor 2)
- BCL2L11 (BCL2 like 11)
- LAT2 (linker for activation of T cells family member 2)
- PPP2CA (protein phosphatase 2 catalytic subunit alpha)
- ABCC2 (ATP binding cassette subfamily C member 2)
- SOD2 (superoxide dismutase 2)
- CDKN2A (cyclin dependent kinase inhibitor 2A)
- ENPP2 (ectonucleotide pyrophosphatase/phosphodiesterase 2)
- CDKN1A (cyclin dependent kinase inhibitor 1A)
- SLCO1B1 (solute carrier organic anion transporter family member 1B1)
- WT1 (WT1 transcription factor)
- NLRP2 (NLR family pyrin domain containing 2)
- BACH1 (BTB domain and CNC homolog 1)
- BAX (BCL2 associated X, apoptosis regulator)
- ABCC1 (ATP binding cassette subfamily C member 1 (ABCC1 blood group))
- PTEN (phosphatase and tensin homolog)
- FLT1 (fms related receptor tyrosine kinase 1)
- MYC (MYC proto-oncogene, bHLH transcription factor)
- DEFB1 (defensin beta 1)
- SMAD3 (SMAD family member 3)
- HEMK2 (HemK methyltransferase 2, ETF1 glutamine and histone H4 lysine)
- MAPK8 (mitogen-activated protein kinase 8)
- MDM2 (MDM2 proto-oncogene)
- GSTO2 (glutathione S-transferase omega 2)
- MMP9 (matrix metallopeptidase 9)
- BIRC7 (baculoviral IAP repeat containing 7)
- NPM1 (nucleophosmin 1)
- HMOX1 (heme oxygenase 1)
- GSTO1 (glutathione S-transferase omega 1)
- DAPK1 (death associated protein kinase 1)
- ID2 (inhibitor of DNA binding 2)
- XRCC1 (X-ray repair cross complementing 1)
- RIOX2 (ribosomal oxygenase 2)
- GSTP1 (glutathione S-transferase pi 1)
- RARA (retinoic acid receptor alpha)
- FOXM1 (forkhead box M1)
- APEX1 (apurinic/apyrimidinic endodeoxyribonuclease 1)
- MMP2 (matrix metallopeptidase 2)
- CDH1 (cadherin 1)
- SULT1A1 (sulfotransferase family 1A member 1)
- BBC3 (BCL2 binding component 3)
- SRC (SRC proto-oncogene, non-receptor tyrosine kinase)
- CDKN1B (cyclin dependent kinase inhibitor 1B)
- ERCC2 (ERCC excision repair 2, TFIIH core complex helicase subunit)
- PON1 (paraoxonase 1)
- CHMP5 (charged multivesicular body protein 5)
- AQP3 (aquaporin 3 (Gill blood group))
- BIRC5 (baculoviral IAP repeat containing 5)
- STAT5B (signal transducer and activator of transcription 5B)
- NQO1 (NAD(P)H quinone dehydrogenase 1)
- MTHFR (methylenetetrahydrofolate reductase)
- NOTCH1 (notch receptor 1)
- CYP2E1 (cytochrome P450 family 2 subfamily E member 1)
- IRF1 (interferon regulatory factor 1)
- SOCS1 (suppressor of cytokine signaling 1)
- TOP1 (DNA topoisomerase I)
- KRT13 (keratin 13)
- LGALS3 (galectin 3)
- ATF2 (activating transcription factor 2)
- AQP9 (aquaporin 9)
- XPA (XPA, DNA damage recognition and repair factor)
- VEGFA (vascular endothelial growth factor A)
- RAC1 (Rac family small GTPase 1)
- NOTCH2 (notch receptor 2)
- MLH1 (mutL homolog 1)
- BCL2 (BCL2 apoptosis regulator)
- MAP2K1 (mitogen-activated protein kinase kinase 1)
- TXN2 (thioredoxin 2)
- OGG1 (8-oxoguanine DNA glycosylase)
- PSMD10 (proteasome 26S subunit, non-ATPase 10)
- MAPK14 (mitogen-activated protein kinase 14)
- PAWR (pro-apoptotic WT1 regulator)
- MIR491 (microRNA 491)
- TP53I11 (tumor protein p53 inducible protein 11)
- ABCC4 (ATP binding cassette subfamily C member 4 (PEL blood group))
- TP73 (tumor protein p73)
